HS+LS_10min_LPS vs ctrl_RAW264.7_macrophage (Mouse) [20222745]
Mus musculus (genes given as human orthologs), Harmonizome dataset SILAC Phosphoproteomics Signatures of Differentially Phosphorylated Proteins for Drugs

Study: PMID:20222745
Set type: drug perturbation
Association: protein-drug associations by differential phosphorylation of protein following treatment of cells with drug
Measurement: protein phosphorylation by SILAC

Increased phosphorylation (89):
AAK1 ACLY AFF4 ANAPC1 AP2A1 ARHGEF2 ARHGEF7 ATXN2L BCKDK BMP2K C2CD5 CAD CAMK2D CANX CCNE1 CCNK CDK12 CDK13 CDK16 CDK17 CDK18 CDK2 CDK4 CDK7 CHEK1
CLTA CLTC CSNK2B DOCK2 DPF2 DYNC1LI1 DYRK1A EEF1B2 EEF1D EIF2B5 EIF3C GIGYF2 GNL3 GSK3A GSK3B HACD3 HCK HNRNPH2 HSP90AA1 HSPH1 IKBKE IVNS1ABP JUN LARP1 LYN
MAP3K2 MAP3K20 MAPK1 MAPK14 MAPK3 MAPK8 MELK MNAT1 MYO9B PAK4 PDXK PKN2 POLD3 PRKAA1 PRKAB1 PRKAB2 PRKAR1A PRKCA PRKCD RAVER1 RBM39 RIPK2 RPL4 RPLP1 RPLP2
RPS6 SEC61B STK10 STK3 STK4 TANK TCP1 TK1 TRIM28 UBL7 UBR4 UVRAG WHR1 ZC3H18

Decreased phosphorylation (2):
CCNC, PIK3C3
